Organism: Homo sapiens
Source: Harmonizome dataset GO Biological Process Annotations 2015
Set type: biological process

Genes (82):
LRP5, BCL9L, WNT5A, CCND1, GSK3B, CRIPTO, SFRP1, NKX2-5, DVL3, TBL1X, LRP5L, TBL1XR1, ZNRF3, WNT9B, CHD8, APC, TCF7L1, MED12, KDM6A, CDC42, FZD8, PTK7, FZD1, FZD9, UBE2B,
WNT9A, PTEN, WNT7B, CTNNB1, WNT7A, RARG, WNT8A, PROP1, RSPO3, HOXB9, WNT3A, SDC1, TCF7L2, PLPP3, FZD10, MYH6, LGR4, LRP6, FZD4, FZD2, PSEN1, OTULIN, BCL9, FGF8, WNT4,
DVL1, SOX4, WNT11, GATA3, RYR2, WNT2B, DVL2, RSPO1, WNT3, SMO, PYGO2, DISC1, TBXT, SOX17, WNT2, WNT1, AXIN1, CDH3, WNT10B, FZD7, MYC, SHH, LEF1, STK11, MITF,
GATA4, PTPRU, FZD3, SNAI2, FZD5, NDP, TCF7

Gene list: canonical wnt signaling pathway
The series of molecular signals initiated by binding of a Wnt protein to a frizzled family receptor on the surface of the target cell, followed by propagation of the signal via beta-catenin, and ending with a change in transcription of target genes. In this pathway, the activated receptor signals via downstream effectors that result in the inhibition of beta-catenin phosphorylation, thereby preventing degradation of beta-catenin. Stabilized beta-catenin can then accumulate and travel to the nucleus to trigger changes in transcription of target genes. (Gene Ontology, GO_0060070)
Link: http://amigo.geneontology.org/amigo/term/GO:0060070
